Organism: Homo sapiens
Source: ChEA3 tissue library, cervix
Content: genes co-expressed with the factor in samples of this tissue

Co-expressed genes (300):
ADAMTS2, VCAM1, MAF, GAS7, ARHGAP31, EBF4, PIK3R1, TNFSF12, SOD3, MXRA5, CYP7B1, FOXO1, PTGDS, ITPKB, HLA-E, LAYN, TNFRSF14, ZDHHC1, SCN5A, PDGFRB, PLTP, HIC1, TAMALIN, VCAN, NFASC,
HLA-B, EPHB6, PTK7, SERINC5, CHST2, PLPP3, MFGE8, RFTN1, COL18A1, MLPH, TAFA5, KDR, GLUL, MAFB, COL6A2, HECA, SATB1, COL8A2, COL6A1, CTSB, COL1A1, TRANK1, THBS2, KDM7A, ISLR,
APOE, AEBP1, IGDCC4, KIAA0513, SLC7A8, BGN, EPHB3, CSGALNACT2, PLEKHO2, COL13A1, PTX3, MGAT1, PRDM2, S1PR1, LRP1, PDPN, FGFR1, ESR1, TRIB2, DMRT2, H6PD, NRP2, NFATC1, ZNF532, PRELP,
MMP14, TCF4, IGFBP5, TSPAN9, POU2F2, WDFY4, SLC22A17, AKR1E2, PDLIM4, FCGRT, ADAM33, LIMD2, SFRP2, AFF2, COL6A3, APOL1, SMIM14, STAB1, CMTM3, FMOD, LGALS8, MYO9B, TRPV4, ENC1, MYD88,
CD3E, MXRA5Y, MICU3, C1R, MAGEL2, GLTP, SHC2, ECM1, SERPINF1, GSN, DCHS1, IGFBP2, SH2B3, LOXL1, SYNDIG1, FBLIM1, RUFY3, CRISPLD2, TMEM119, UBA7, AL513122.2, C11orf21, TNXB, NYNRIN, ACVRL1,
GPR137B, ADRA2C, ARID5A, ACSS1, SFRP4, SIRPA, CYLD, WIPI1, DIP2C, SNN, NIPAL2, JCAD, SCARF2, ZSCAN18, CPXM1, CNDP2, CCDC149, FLNC, CD93, VWA1, SERPING1, EMILIN2, ANPEP, ANKRD35, ITGA8,
CCDC69, C1QTNF5, ZFP36L2, TTC22, MICOS10-NBL1, TAGLN, SULF1, IRS1, SLC17A9, IL34, MYO1D, RORA, DLC1, PCDH19, PAOX, BCL11A, MICAL1, APOL3, LBH, IGHV4-28, GFRA2, MXRA8, WBP1L, PCDHGA9, RASL12,
KIT, SPARCL1, YPEL5, ACE, RNF144A, EMILIN1, SYNPO2, GNG2, PLXNC1, CYP27A1, CMTM6, GPRASP1, CNTN3, RORB, DENND2A, ADAM8, RIN2, TSHZ3, DTX1, ADAMTS12, NBL1, IGKV2-28, ZFP36, S1PR3, IGLL5,
CORO1A, MDK, FNDC1, MAGEH1, C11orf96, C2CD4B, RP11-478C6.1, MAP10, RP11-578F21.10, FZD1, MAPK10, IGLV1-36, CLIP2, LSP1, TACC1, LRRC32, PELI1, CADPS2, IGHV3-63, SPPL3, MMP11, NRP1, CD248, PTGER2, AASS,
SLC2A10, SERPINB8, CYS1, TBC1D1, IFNAR1, CD74, STAT2, COL1A2, ACP5, ERN1, TNRC6C, SCPEP1, ITM2B, SLC40A1, IGHV4-55, IL2RB, GM2A, ZNF704, TRBJ2-7, MMP3, TMSB4X, THY1, RNF130, DOC2B, PDZRN3,
ZEB2, SHROOM4, RUNX1, ZNF43, EYA2, MDGA1, TECPR1, PCDHGB2, IGLV5-45, EGFL6, NFATC4, RGS12, IGHV3-13, CPQ, VANGL2, GAS6, SNX18, MAN1C1, TMEM132E, TMC8, KIAA1755, ZNF528, GPR15, SYT11, CCDC71L,
IGHA2, COL14A1, WIPF1, CEMIP, PNMA8B, IGLV7-43, ATP6V1B2, RBM24, XPNPEP2, PFKFB3, NDN, IGLC2, HS3ST4, PRLR, PLEKHH2, LRFN5, JCHAIN, VILL, TP53INP1, SDK1, STK17B, ARLN, DEPP1, IRF9, BOC

Transcription factor: ZNF516 (zinc finger protein 516)
